Organism: Xenopus laevis
Source: Alliance of Genome Resources disease annotations
Evidence codes: IEA electronic annotation

Associated genes (2):
- hacd1.L (3-hydroxyacyl-CoA dehydratase 1 L homeolog): implicated via orthology, IEA based on HACD1 (Hsa)
- hacd1.S (3-hydroxyacyl-CoA dehydratase 1 S homeolog): implicated via orthology, IEA based on HACD1 (Hsa)

Further genes annotated to more specific terms (104):
- tnnc2.L (troponin C2, fast skeletal type L homeolog)
- pacsin3.S (protein kinase C and casein kinase substrate in neurons 3 S homeolog)
- ldb3.S (LIM domain binding 3 S homeolog)
- ankrd1.L (ankyrin repeat domain 1 (cardiac muscle) L homeolog)
- mybpc1.S (myosin binding protein C1 S homeolog)
- ldb3.L (LIM domain binding 3 L homeolog)
- megf10.L (multiple EGF like domains 10 L homeolog)
- dnajb4.S (DnaJ heat shock protein family (Hsp40) member B4 S homeolog)
- ccdc78.S (coiled-coil domain containing 78 S homeolog)
- myo18b.L (myosin 18b L homeolog)
- unc45b.L (unc-45 myosin chaperone B L homeolog)
- pax7.L (paired box 7 L homeolog)
- svil.S (supervillin S homeolog)
- bag3.L (BAG cochaperone 3 L homeolog)
- lmod3.L (leiomodin 3 L homeolog)
- myod1.S (myogenic differentiation 1 S homeolog)
- unc45b.S (unc-45 myosin chaperone B S homeolog)
- kbtbd13.L (kelch repeat and BTB (POZ) domain containing 13 L homeolog)
- cav3.L (caveolin 3, gene 1 L homeolog)
- actn2.L (actinin alpha 2 L homeolog)
- cntn1.S (contactin 1 S homeolog)
- mtm1.S (myotubularin 1 S homeolog)
- fxr1.S (FMR1 autosomal homolog 1 S homeolog)
- ryr3.S (ryanodine receptor 3 S homeolog)
- mtm1.L (myotubularin 1 L homeolog)
- bag3.S (BAG cochaperone 3 S homeolog)
- dnm2.L (dynamin 2 L homeolog)
- dst.S (dystonin S homeolog)
- cfl2.S (cofilin 2 (non-muscle) S homeolog)
- des.2.L (desmin, gene 2 L homeolog)
- neb.S (nebulin S homeolog)
- pyroxd1.L (pyridine nucleotide-disulphide oxidoreductase domain 1 L homeolog)
- des.L (desmin, gene 1 L homeolog)
- tnnc2.S (troponin C2, fast skeletal type S homeolog)
- speg.S (striated muscle enriched protein kinase S homeolog)
- acta1.L (actin, alpha 1, skeletal muscle L homeolog)
- myl2.S (myosin light chain 2 S homeolog)
- bin1.S (bridging integrator 1 S homeolog)
- neb.L (nebulin L homeolog)
- flnc.L (filamin C L homeolog)
- dnajb4.L (DnaJ heat shock protein family (Hsp40) member B4 L homeolog)
- myl1.L (myosin light chain 1 L homeolog)
- cav3.2.L (caveolin 3, gene 2 L homeolog)
- ryr1.S (ryanodine receptor 1 (skeletal) S homeolog)
- des.2.S (desmin, gene 2 S homeolog)
- cryab.S (crystallin alpha B S homeolog)
- dst.L (dystonin L homeolog)
- megf10.S (multiple EGF like domains 10 S homeolog)
- cacna1s.S (calcium channel, voltage-dependent, L type, alpha 1S subunit S homeolog)
- col6a2.S (collagen, type VI, alpha 2 S homeolog)
- jph1.S (junctophilin 1 S homeolog)
- mybpc1.L (myosin binding protein C1 L homeolog)
- svil.L (supervillin L homeolog)
- myot.L (myotilin L homeolog)
- myf6.S (myogenic factor 6 S homeolog)
- actn2.S (actinin alpha 2 S homeolog)
- myh2.L (myosin, heavy chain 2, skeletal muscle, adult L homeolog)
- myot.S (myotilin S homeolog)
- klhl40.S (kelch like family member 40 S homeolog)
- klhl40.L (kelch like family member 40 L homeolog)
- hspb8.L (heat shock protein family B (small) member 8 L homeolog)
- cacna1s.L (calcium channel, voltage-dependent, L type, alpha 1S subunit L homeolog)
- myf6.L (myogenic factor 6 L homeolog)
- pacsin3.L (protein kinase C and casein kinase substrate in neurons 3 L homeolog)
- mypn.L (myopalladin L homeolog)
- des.S (desmin, gene 1 S homeolog)
- hmgcs1.S (3-hydroxy-3-methylglutaryl-CoA synthase 1 S homeolog)
- ryr1.L (ryanodine receptor 1 (skeletal) L homeolog)
- scn4a.S (sodium channel, voltage gated, type IV alpha subunit S homeolog)
- map3k20.L (mitogen-activated protein kinase kinase kinase 20 L homeolog)
- speg.L (striated muscle enriched protein kinase L homeolog)
- myl2.L (myosin light chain 2 L homeolog)
- ryr3.L (ryanodine receptor 3 L homeolog)
- dnm2.S (dynamin 2 S homeolog)
- myl1.S (myosin light chain 1 S homeolog)
- mtmr14.S (myotubularin related protein 14 S homeolog)
- tnnt1.L (troponin T1, slow skeletal type L homeolog)
- cntn1.L (contactin 1 L homeolog)
- cryab.L (crystallin alpha B L homeolog)
- hmgcs1.L (3-hydroxy-3-methylglutaryl-CoA synthase 1 L homeolog)
- acta1.S (actin, alpha 1, skeletal muscle S homeolog)
- bin1.L (bridging integrator 1 L homeolog)
- tpm2.L (tropomyosin 2 L homeolog)
- hspb8.S (heat shock protein family B (small) member 8 S homeolog)
- lmod3.S (leiomodin 3 S homeolog)
- klhl41.S (kelch like family member 41 S homeolog)
- col6a2.L (collagen, type VI, alpha 2 L homeolog)
- klhl41.L (kelch like family member 41 L homeolog)
- scn4a.L (sodium channel, voltage gated, type IV alpha subunit L homeolog)
- flnc.S (filamin C S homeolog)
- myod1.L (myogenic differentiation 1 L homeolog)
- fxr1.L (FMR1 autosomal homolog 1 L homeolog)
- pax7.S (paired box 7 S homeolog)
- tnnt1.S (troponin T1, slow skeletal type S homeolog)
- ankrd1.S (ankyrin repeat domain 1 (cardiac muscle) S homeolog)
- mypn.S (myopalladin S homeolog)
- cfl2.L (cofilin 2 (non-muscle) L homeolog)
- map3k20.S (mitogen-activated protein kinase kinase kinase 20 S homeolog)
- tpm2.S (tropomyosin 2 S homeolog)
- stac3.L (SH3 and cysteine rich domain 3 L homeolog)
- jph1.L (junctophilin 1 L homeolog)
- cav3.2.S (caveolin 3, gene 2 S homeolog)
- kbtbd13.S (kelch repeat and BTB (POZ) domain containing 13 S homeolog)
- stac3.S (SH3 and cysteine rich domain 3 S homeolog)

Disease: congenital myopathy
A myopathy that is characterized by hypotonia and weakness, usually present from birth.
Identifier: DOID:0081337
Synonyms: Batten Turner congenital myopathy
Parent terms: is a myopathy
Child terms with annotated genes: congenital myopathy 13 (2); congenital myopathy 25 (2); congenital myopathy 27 (2); congenital myopathy 28 (2); congenital myopathy 29 (2); Compton-North congenital myopathy (2); congenital myopathy 4A (2); congenital myopathy 6 (1); congenital myopathy 1B (2); congenital myopathy 2B (2); congenital myopathy 2C (2); congenital myopathy 8 (2); congenital myopathy 9A (2); congenital myopathy 9B (2); congenital myopathy 10B (2); congenital myopathy 14 (2); congenital myopathy 15 (2); congenital myopathy 16 (2); congenital myopathy 17 (2); congenital myopathy 18 (2); congenital myopathy 19 (2); congenital myopathy 20 (2); congenital myopathy 21 (2); congenital myopathy 22A (2); congenital myopathy 22B (2); congenital myopathy 23 (2); congenital myopathy 10A (2); myotonia congenita (2); nemaline myopathy (23); congenital myopathy 1A (2); congenital structural myopathy (46)
